# RP11-352E6.2

Organism: Homo sapiens
Source: miEAA, NPInter mature

microRNAs (6):
hsa-miR-185-3p, hsa-miR-4306, hsa-miR-4458, hsa-miR-4500, hsa-miR-4644, hsa-miR-491-3p
